Organism: Homo sapiens
Source: Enrichr library Elsevier Pathway Collection
Set type: genes taking part in a curated pathway
Resource: http://www.transgene.ru/disease-pathways/

Genes (37):
RPS6KA5, TRAF2, TRAF6, MAP3K2, MAPKAPK5, TP53, CREB1, HSPB1, ATF1, TAOK1, MAP3K10, GADD45A, MAPK14, TRAF5, MAPKAPK2, MAP3K5, PAK1, RPS6KA4, ELK1, MAP3K1, MAP3K7, RELA, MAP2K4, MAP2K3, TAB1,
MAP3K11, TAOK2, MAP3K3, MKNK2, MAPKAPK3, CDC42, MAP3K4, RHOA, MKNK1, RAC1, MAP2K6, DAXX

Gene set: P38 MAPK/MAPK14 Signaling
